Maternal phenylketonuria syndrome
Homo sapiens, Orphanet rare diseases and associated genes

A rare disorder of phenylalanine (Phe) metabolism, an inborn error of amino acid metabolism, characterized by the development of microcephaly, growth retardation, congenital heart disease, facial dysmorphism and intellectual disability in non-phenylketonuric offspring of mothers with excess blood Phe concentrations.

Identifier: ORPHA:2209
Parent terms: is a Teratogenic Pierre Robin syndrome; is a Multiple congenital anomalies/dysmorphic syndrome-intellectual disability; is a Maternal disease-related embryofetopathy; is a Phenylalanine hydroxylase deficiency; is a Genetic multiple congenital anomalies/dysmorphic syndrome-intellectual disability

Associated genes (1):
- PAH (phenylalanine hydroxylase): disease-causing germline mutation(s), PMID:1915502
